# reversion

Organism: Homo sapiens
Source: Harmonizome dataset GeneRIF Biological Term Annotations
Set type: biological term
Association: gene-biological term associations from literature-supported statements describing functions of genes
Measurement: association by literature curation

Genes (38):
ABCB1, AREG, BAG3, BMI1, CASP3, CD40, CD40LG, CD9, CDKN1A, CFLAR, F3, F8, GSTP1, HNF4A, IFNG, IGF1, ITGA3, ITGB1, ITGB2, KCNA3, KRT10, LYPD1, MIR200C, MIR203A, MMP2,
MMP9, MVP, MYOF, PRKAR1A, PRKAR2A, ROCK1, SIAH1, SLU7, SMAD3, TGFB1, TK2, TNF, TPT1
